regulation of postsynaptic neurotransmitter receptor internalization
Bos taurus, Gene Ontology annotations

Any process that modulates the frequency, rate or extent of endocytosis of neurotransmitter receptor at the postsynapse.

Identifier: GO:0099149
Synonyms: regulation of postsynaptic neurotransmitter receptor endocytosis
Parent terms: is a regulation of receptor internalization; is a regulation of biological quality
Regulates: regulates postsynaptic neurotransmitter receptor internalization
Aspect: biological process
Evidence codes: IBA biological aspect of ancestor; IEA electronic annotation

Genes annotated directly (2):
- IQSEC3 (IQ motif and Sec7 domain ArfGEF 3): involved in, IBA
- TAMALIN (trafficking regulator and scaffold protein tamalin): involved in, IBA; IEA

Genes annotated directly: involved in, IEA (6):
- DRD4 (dopamine receptor D4)
- GSG1L (GSG1 like)
- NUMB (NUMB endocytic adaptor protein)
- PIP5K1C (phosphatidylinositol-4-phosphate 5-kinase type 1 gamma)
- RABEP1 (rabaptin, RAB GTPase binding effector protein 1)
- SUSD4 (sushi domain containing 4)
